# sex chromatin (GO:0001739)

Organism: Mus musculus
Source: miEAA, GO Annotations indirect mature

microRNAs (15):
mmu-miR-3074-5p, mmu-miR-466m-3p, mmu-miR-323-3p, mmu-miR-208a-5p, mmu-miR-466f-3p, mmu-miR-340-5p, mmu-miR-9-5p, mmu-miR-466i-3p, mmu-miR-362-3p, mmu-miR-425-5p, mmu-miR-466o-3p, mmu-miR-329-3p, mmu-miR-691, mmu-miR-466l-3p, mmu-miR-200b-3p
